Organism: Homo sapiens
Source: miEAA, miRPathDB WikiPathways mature

microRNAs (14):
hsa-miR-582-5p, hsa-miR-6797-3p, hsa-miR-21-5p, hsa-miR-21-3p, hsa-miR-146a-5p, hsa-miR-138-5p, hsa-miR-34a-5p, hsa-miR-26b-5p, hsa-miR-224-5p, hsa-miR-2861, hsa-miR-6076, hsa-miR-155-5p, hsa-miR-6735-3p, hsa-miR-221-3p

microRNA set: Apoptosis Modulation by HSP70
